# PAM complex, Tim23 associated import motor

Organism: Schizosaccharomyces pombe
Source: Gene Ontology annotations
Aspect: cellular component
Evidence codes: IBA biological aspect of ancestor; IEA electronic annotation; ISO sequence orthology; ISS sequence or structural similarity

Protein complex located on the matrix side of the mitochondrial inner membrane and associated with the TIM23 mitochondrial import inner membrane translocase complex (GO:0005744); ATPase motor activity to drive import of proteins into the mitochondrial matrix.

Genes annotated directly (6):
- mge1 (GrpE domain-containing chaperone mge1): part of, IBA
- pam17 (TIM23 translocase complex-associated motor subunit Pam17): part of, IEA; IBA
- ssc1 (chaperone Ssc1): part of, ISO
- tim14 (TIM23 translocase complex subunit Tim14): part of, IBA; IEA
- tim16 (TIM23 translocase complex subunit Tim16): part of, ISS; IBA
- tim44 (TIM23 translocase complex subunit Tim44): part of, ISS; IBA

Identifier: GO:0001405
Synonyms: mitochondrial import motor; PAM complex; pre-sequence translocase-associated import motor; presequence translocase-associated import motor
Parent terms: is a inner mitochondrial membrane protein complex; part of TIM23 mitochondrial import inner membrane translocase complex; part of mitochondrial matrix
